transepithelial L-ascorbic acid transport
Mus musculus, miEAA, miRPathDB GO Biological process mature

microRNAs (2):
mmu-miR-141-3p, mmu-miR-200a-3p
